Gene set: 17150101-TableS1e
Species: Homo sapiens
Database: Harmonizome dataset GeneSigDB Published Gene Signatures
Study: PMID:17150101
Link: http://genesigdb.org/genesigdb/signaturedetail.jsp?signatureId=17150101-TableS1e
Set type: PubMedID
Association: gene-PubMedID associations by PubMedID of publication reporting gene signature
Measurement: association by data aggregation

Genes (51):
MRPL33, SH3BGRL3, PFDN2, MT1E, FN1, GCLC, IL1A, WIPI1, FEZ1, GASK1B, BTG3, CCDC80, TM7SF3, BAX, IL13RA2, SEC24D, RPS23, GDF15, HMGA1P6, GATA3, CDKN1A, MYO6, INPP5D, PLK2, PTX3,
LTBP1, RPS19, XBP1, ACTA2, PLK3, AREG, LIMA1, RPL35A, EREG, TRIB3, RPS27L, FGF2, RGCC, INTS13, LARP6, EGR1, SRGN, DUSP5, LRRK1, UGCG, BCL2L1, SAT1, RPL22L1, DDX10, CCN1,
SRP19
